Curated gene-disease associations, DisGeNET
Organism: Homo sapiens

Angiolipoma: FLCN
Angiolymphoid hyperplasia: IL6
Angiopathy, Hereditary, With Nephropathy, Aneurysms, And Muscle Cramps: COL4A1
Anhydramnios: EXOC3L2
Aniridia type 2: ELP4
Anisometropia: PTEN
Ankylosis: FGFR2
Anorectal atresia: TBXT
Anorexia Nervosa: HTR2A
Anosmia: LPAR1
Anovulation: NR5A2
Anoxia of brain: ITPR1, ITPR2
Anoxic Encephalopathy: ITPR1, ITPR2
Anterior Ischemic Optic Neuropathy: IFNA2
Anterior pituitary hypoplasia: LHX4
Anti-plasmin deficiency, congenital: SERPINF2
Antibody Deficiency due to Defect in CD19: CD19
Antiphospholipid Syndrome: APOH, PPARG
Antisocial Personality Disorder: MAOA
Antithrombin III Deficiency: SERPINC1
Antley-Bixler Syndrome Phenotype: POR, FGFR2
Antley-Bixler Syndrome with Disordered Steroidogenesis: POR, FGFR2
Antley-Bixler Syndrome, Autosomal Dominant: FGFR2, POR
Anuria: AGT, ALB, PLAU
Anus Neoplasms: IFNB1
Anus, Imperforate: EBF2, PCSK5
Anxiety: SLC6A4
Aortic Aneurysm, Familial Thoracic 6: ACTA2
Aortic aneurysm, familial thoracic 3: TGFBR2
Aortic aneurysm, familial thoracic 4: MYH11
Aortitis Syndrome: NOS2
Apert syndrome: FGFR2, TWIST1
Apert-Crouzon Disease: FGFR2, TWIST1
Aphakia, congenital primary: FOXE3
Aphasia: L1CAM, PLAT
Aphasia, Acquired: L1CAM, PLAT
Aphasia, Ageusic: L1CAM, PLAT
Aphasia, Auditory Discriminatory: L1CAM, PLAT
Aphasia, Commisural: L1CAM, PLAT
Aphasia, Functional: L1CAM, PLAT
